Mustela sibirica: curated Gene Ontology annotations
Source: UniProt-GOA
Evidence codes: ISS sequence or structural similarity

mitochondrial inner membrane (cellular component, GO:0005743)
- MT-CYB (Cytochrome b): located in, ISS
